Organism: Arabidopsis thaliana
Source: AGRIS AtRegNet

DAP-seq targets, PMID 27203113 (363):
ABCB4, ABCC13, ABCG12, ABO1, ABO6, ADT4, AGL105, AGL33, AGP5, AHL18, ALY2, APC6, APL, AR192, ARA7, ARP9, AT1G03830, AT1G04900, AT1G05720, AT1G06710, AT1G11710, AT1G13360, AT1G13460, AT1G15480, AT1G15590,
AT1G15850, AT1G15870, AT1G16430, AT1G16480, AT1G18850, AT1G20390, AT1G23100, AT1G25260, AT1G25520, AT1G26550, AT1G26740, AT1G27410, AT1G27435, AT1G29660, AT1G30240, AT1G30670, AT1G32580, AT1G35333, AT1G35537, AT1G36140, AT1G36185, AT1G36190, AT1G36500, AT1G37999, AT1G40076,
AT1G40084, AT1G40099, AT1G40100, AT1G40104, AT1G40105, AT1G40106, AT1G40107, AT1G40113, AT1G40115, AT1G40121, AT1G40123, AT1G40124, AT1G40127, AT1G40129, AT1G40131, AT1G40135, AT1G40136, AT1G40137, AT1G40139, AT1G40141, AT1G40143, AT1G40390, AT1G40470, AT1G42602, AT1G43210,
AT1G43240, AT1G47530, AT1G52110, AT1G53440, AT1G53530, AT1G57690, AT1G58390, AT1G60670, AT1G60750, AT1G61990, AT1G62010, AT1G64380, AT1G65385, AT1G67120, AT1G69485, AT1G71850, AT1G72350, AT1G72430, AT1G74750, AT1G75200, AT1G77340, AT1G78930, AT1G79950, AT1G80530, AT1G81020,
AT2G01008, AT2G01010, AT2G01023, AT2G02148, AT2G03958, AT2G04810, AT2G04845, AT2G06230, AT2G06285, AT2G06555, AT2G07230, AT2G07704, AT2G08986, AT2G09820, AT2G10030, AT2G10550, AT2G11005, AT2G12660, AT2G14500, AT2G19130, AT2G19200, AT2G21000, AT2G21440, AT2G22400, AT2G26160,
AT2G28090, AT2G28450, AT2G29260, AT2G30320, AT2G32710, AT2G33847, AT2G35345, AT2G36330, AT2G37890, AT2G38255, AT2G40400, AT2G41473, AT2G42650, AT2G44020, AT2G44500, AT2G46250, AT2G48160, AT3G01015, AT3G03420, AT3G06280, AT3G07030, AT3G07290, AT3G07500, AT3G12650, AT3G13150,
AT3G15351, AT3G16600, AT3G18600, AT3G18680, AT3G18840, AT3G19440, AT3G19615, AT3G23940, AT3G25210, AT3G26340, AT3G26910, AT3G26935, AT3G28270, AT3G30705, AT3G30708, AT3G30836, AT3G33055, AT3G33058, AT3G33072, AT3G33148, AT3G33169, AT3G41761, AT3G41762, AT3G41768, AT3G41979,
AT3G42450, AT3G42646, AT3G42806, AT3G43050, AT3G43520, AT3G44805, AT3G44810, AT3G45851, AT3G47080, AT3G49320, AT3G50550, AT3G55665, AT3G63400, AT4G02040, AT4G02450, AT4G03310, AT4G03926, AT4G04940, AT4G05553, AT4G06510, AT4G06511, AT4G06700, AT4G06702, AT4G07425, AT4G08078,
AT4G08395, AT4G09400, AT4G11730, AT4G11745, AT4G12090, AT4G12240, AT4G12290, AT4G12600, AT4G12915, AT4G12950, AT4G25730, AT4G26170, AT4G26370, AT4G26800, AT4G27340, AT4G32605, AT4G34360, AT4G37295, AT4G38150, AT4G39860, AT5G01010, AT5G04320, AT5G09770, AT5G10340, AT5G18920,
AT5G22840, AT5G24350, AT5G25470, AT5G26200, AT5G26250, AT5G27330, AT5G28300, AT5G28469, AT5G28820, AT5G30495, AT5G30584, AT5G31804, AT5G33260, AT5G33420, AT5G33421, AT5G34828, AT5G36280, AT5G36937, AT5G37570, AT5G39460, AT5G39590, AT5G42330, AT5G42591, AT5G45660, AT5G46550,
AT5G46710, AT5G51220, AT5G52380, AT5G53030, AT5G57640, AT5G57820, AT5G64650, AT5G64816, AT5G67640, ATAUX2-11, AtCDC48B, ATJ1, ATRPAC42, ATSMC2, ATSTE14B, Cand1, CAX9, CIL, COX15, COX17, Cpn60beta3, CRF11, CRT1b, CSLG2, CSN6B,
DDI1, ECT1, EDA7, ELF5A-3, EMB1025, emb1379, emb1381, EMB140, EMB1691, EMB2719, EMB2745, emb2746, EMB2788, EMB3108, EMB3120, EXO70E1, FAR5, FAS4, FDM4, FLN1, FLOT1, GH3.3, GRF4, GRP4, HCC2,
HDA3, HEI10, HIRA, HSP60, HSP60-2, HSP60-3A, LDL1, LIG6, LSM6B, LYM3, MCM5, MEE22, MEE31, MGE1, MIR168b, MIR867, ML3, MSRB4, MTHSC70-2, MTSSB, MYB106, MYB11, NAC001, NAC103, NAF1,
NG1, NOV, NRP1, NRP2, NRPB10, NSP2, NUFIP, ORP4B, PAP29, PCS2, pde194, PDIL2-3, PHB1, PHB3, PHB4, PME31, PMH1, PRMT1A, PRSL1, PUR4, RBL, RIN1, RIP1, SAP7, SHV2,
SQE6, TBL41, TIM23-3, TIM8, TOC64-V, TOM5, TRP1, UGT74B1, UKL2, VIM1, VPS24.2, VPS60.1, YAO

Transcription factor: TRFL1 (AT3G46590)
